Organism: Drosophila melanogaster
Source: TargetScan Fly 7.2
Method: predicted from conserved seed matches in 3' UTRs; 8mer sites are usually the strongest, then 7mer-m8 and 7mer-A1

Predicted targets whose best site is 7mer-a1 (30):
- ATPsyndelta (ATP synthase, delta subunit)
- BicC (Bicaudal C)
- by (blistery)
- CG10734 (uncharacterized protein)
- CG11000 (uncharacterized protein)
- CG15546 (uncharacterized protein)
- CG31710 (uncharacterized protein)
- CG3176 (uncharacterized protein)
- CG45084 (uncharacterized protein)
- CG45085 (uncharacterized protein)
- CG45263 (uncharacterized protein)
- CG5984 (uncharacterized protein)
- CG8026 (uncharacterized protein)
- CG8369 (uncharacterized protein)
- CIAPIN1 (Cytokine induced apoptosis inhibitor 1)
- Cyp6a18 (Cytochrome P450 6a18)
- dnc (dunce)
- Elal (Elastin-like)
- elav (embryonic lethal abnormal vision)
- hth (homothorax)
- ldbr (lariat debranching enzyme)
- mei-P26 (meiotic P26)
- Mst87F (Male-specific RNA 87F)
- Muc26B (Mucin 26B)
- Neb-cGP (Neb-cGP)
- Npc2h (Niemann-Pick type C-2h)
- slo (slowpoke)
- Syt7 (Synaptotagmin 7)
- TM4SF (Transmembrane 4 superfamily)
- Tsp42Ep (Tetraspanin 42Ep)

Predicted targets whose best site is 7mer-m8 (21):
- CG15239 (uncharacterized protein)
- Ca-beta (Ca2+-channel-protein-beta-subunit)
- inv (invected)
- sona (sol narae)
- lva (lava lamp)
- VAChT (Vesicular acetylcholine transporter)
- csw (corkscrew)
- tap (target of Poxn)
- AdipoR (Adiponectin receptor)
- side (sidestep)
- ttk (tramtrack)
- CG32808 (uncharacterized protein)
- Mur2B (Mucin related 2B)
- Tob (Transducer of ERBB2)
- aus (argus)
- CG7378 (uncharacterized protein)
- CG17376 (uncharacterized protein)
- Sulf1 (Sulfated)
- Glut1 (Glucose transporter 1)
- Larp4B (La-related protein 4B)
- futsch (futsch)

Predicted targets whose best site is 8mer (13):
- fray (frayed)
- inc (insomniac)
- CG31221 (uncharacterized protein)
- CG11191 (uncharacterized protein)
- Mkp3 (Mitogen-activated protein kinase phosphatase 3)
- spz4 (spatzle 4)
- olf413 (olf413)
- Khc-73 (Kinesin heavy chain 73)
- CG31016 (uncharacterized protein)
- bru3 (bruno 3)
- CG18265 (uncharacterized protein)
- CG43861 (uncharacterized protein)
- Drl-2 (Derailed 2)

microRNA family: miR-963-5p
